# voltage-gated potassium channel activity involved in SA node cell action potential depolarization

Organism: Rattus norvegicus
Source: Gene Ontology annotations
Aspect: molecular function
Evidence codes: ISO sequence orthology

Enables the transmembrane transfer of a potassium ion by a voltage-gated channel through the plasma membrane of an SA node cardiac muscle cell contributing to the depolarization phase of an action potential. A voltage-gated channel is a channel whose open state is dependent on the voltage across the membrane in which it is embedded.

Genes annotated directly (1):
- Hcn4 (hyperpolarization activated cyclic nucleotide-gated potassium channel 4): enables, ISO

Identifier: GO:0086041
Synonyms: voltage-gated potassium channel activity involved in SAN cell action potential depolarization; voltage-gated potassium channel activity involved in sinoatrial node cell action potential depolarization
Parent terms: is a voltage-gated potassium channel activity
